Organism: Homo sapiens
Source: MSigDB 2026.2.Hs, KEGG MEDICUS pathways

Members (24):
- ACTA1 (actin alpha 1, skeletal muscle)
- ACTC1 (actin alpha cardiac muscle 1)
- MYH1 (myosin heavy chain 1)
- MYH11 (myosin heavy chain 11)
- MYH13 (myosin heavy chain 13)
- MYH15 (myosin heavy chain 15)
- MYH2 (myosin heavy chain 2)
- MYH3 (myosin heavy chain 3)
- MYH4 (myosin heavy chain 4)
- MYH6 (myosin heavy chain 6)
- MYH7 (myosin heavy chain 7)
- MYH7B (myosin heavy chain 7B)
- MYH8 (myosin heavy chain 8)
- TNNC1 (troponin C1, slow skeletal and cardiac type)
- TNNC2 (troponin C2, fast skeletal type)
- TNNI1 (troponin I1, slow skeletal type)
- TNNI2 (troponin I2, fast skeletal type)
- TNNI3 (troponin I3, cardiac type)
- TNNT1 (troponin T1, slow skeletal type)
- TNNT2 (troponin T2, cardiac type)
- TNNT3 (troponin T3, fast skeletal type)
- TPM1 (tropomyosin 1)
- TPM2 (tropomyosin 2)
- TPM3 (tropomyosin 3)

Gene set: KEGG_MEDICUS_REFERENCE_ACTIN_THIN_FILAMENT_MUSCLE_CONTRACTION
Pathway Definition from KEGG: Ca2+ -> (TNNC+TNNI+TNNT) -| TPM -| ACTA/C == MYH == Myosin_thick_filament. Actin thin filament, muscle contraction. Pathway ID: N01818. Pathway type: Reference. Pathway class: nt06539 Cytoskeleton in muscle cells.
Exact source: N01818
